GO term: mitophagy
Species: Bos taurus
Database: Gene Ontology annotations
Description: The selective autophagy process in which a mitochondrion is degraded by macroautophagy.
Identifier: GO:0000423
Synonyms: macromitophagy
Parent terms: is a autophagy of mitochondrion; is a macroautophagy
Child terms with annotated genes: type 2 mitophagy (2)
Aspect: biological process
Evidence codes: IBA biological aspect of ancestor; IEA electronic annotation; ISS sequence or structural similarity

Genes annotated directly (5):
- ARFIP2 (ADP ribosylation factor interacting protein 2): involved in, ISS
- ATG4B (autophagy related 4B cysteine peptidase): involved in, IEA; ISS; IBA
- EIF2S1 (eukaryotic translation initiation factor 2 subunit alpha): involved in, ISS; IEA
- MAP1LC3B (microtubule associated protein 1 light chain 3 beta): involved in, ISS; IBA
- PHB2 (prohibitin 2): involved in, ISS

Genes annotated directly: involved in, IEA (8):
- AMBRA1 (autophagy and beclin 1 regulator 1)
- CLEC16A (C-type lectin domain containing 16A)
- NIPSNAP1 (nipsnap homolog 1)
- NIPSNAP2 (nipsnap homolog 2)
- OGT (O-linked N-acetylglucosamine (GlcNAc) transferase)
- PRKN (parkin RBR E3 ubiquitin protein ligase)
- RIMOC1 (RAB7A interacting MON1-CCZ1 complex subunit 1)
- VCP (valosin containing protein)

Genes annotated directly: involved in, IBA (15):
ATG13 ATG4A ATG5 ATG7 ATG9A ATG9B BECN1 BECN2 BNIP3 GABARAP GABARAPL1 GABARAPL2 MAP1LC3A SNX30 ULK3

Genes annotated directly: involved in, IBA; IEA (4):
ATG4D, NIPSNAP3A, ATG14, A0A3Q1MMZ5

Further genes annotated to more specific terms (2):
HDAC6, TIMM23
